Gene set: DYNC1H1
Species: Homo sapiens
Database: Harmonizome dataset Pathway Commons Protein-Protein Interactions
Description: dynein, cytoplasmic 1, heavy chain 1. Dyneins are a group of microtubule-activated ATPases that function as molecular motors. They are divided into two subgroups of axonemal and cytoplasmic dyneins. The cytoplasmic dyneins function in intracellular motility, including retrograde axonal transport, protein sorting, organelle movement, and spindle dynamics. Molecules of conventional cytoplasmic dynein are comprised of 2 heavy chain polypeptides and a number of intermediate and light chains.This gene encodes a member of the cytoplasmic dynein heavy chain family. [provided by RefSeq, Oct 2008] (NCBI Entrez Gene Database, 1778)
Link: http://www.ncbi.nlm.nih.gov/gene/1778
Set type: interacting protein
Association: protein-protein associations from low-throughput or high-throughput protein-protein interaction data
Measurement: association by data aggregation

Genes (2465):
UTRN, CNBP, HSD17B10, ADD1, SIK3, RAP2B, CDC42, CHORDC1, CDK1, DYNLRB1, MTX1, EEF1E1, YARS1, TAF9, ELP1, PALM2AKAP2, RABAC1, METTL21A, BCAP31, NUP155, STT3A, HLA-DPA1, STAT3, VPS37B, NIBAN2,
RPS3A, WDR77, PRRC2C, PIK3C2B, MPP2, KIF27, BMP2K, ANKHD1, EIF4G3, C18orf32, MYCBP2, PFKL, LGALS4, SDHB, POLR2E, RBBP6, RUVBL2, MCF2L2, CPSF1, DISC1, KATNA1, DDX3X, DHX29, ERCC3, RPS11,
TALDO1, HNRNPA1L2, VDAC2, STARD5, XRN1, TEC, TOMM34, EPS15L1, JUP, ASNS, STK4, TUBB6, AKAP12, PPP2CA, RPS24, MTHFD1, EXOSC10, YBEY, WEE1, IGF2BP3, FARSB, DLD, UBR2, RPL13, RASSF1,
SIGMAR1, KIF21A, KRT77, NUP210, RBM10, STK25, BRD8, SCAMP3, HDHD5, TTI1, RPL11, PCM1, SF3B3, RAB7A, KRT15, ALDOA, IST1, VPS33B, MAT2A, HNRNPH2, UBA5, PRAF2, SRSF2, NELFB, ENO2,
EPHA2, UMPS, LLGL2, ANLN, CAPZA2, HACD3, BAG4, MMP2, SPTBN1, NCAPD2, SMG1, SERPINB12, LRRC59, GNB1, TCP11L1, PIK3R1, TUBB1, TUFM, TECR, CDC27, AKR7A2, CPSF2, MINPP1, HSPA1B, ALYREF,
PUM2, GAB1, FYTTD1, HLA-DQA1, DOCK7, UBR5, PITPNA, EIF4ENIF1, PRR14L, KARS1, PRXL2A, NDUFS8, INTS6, TAP2, PSMD2, PRCC, SMARCA4, PIN1, GTF3C5, CPNE3, MDH2, CALR, EPB41L3, TTC1, FNTA,
SYNJ2BP, HNRNPA3, MAPK1, GNPAT, DNM1L, EIF5A2, PRDX3, KNL1, GNE, AK2, RAB5IF, SCAP, FEN1, DNAJC13, RBM7, TBL1XR1, SRP9, RALB, STAG1, CAMK2G, FYCO1, PKMYT1, HIP1R, NRF1, LGMN,
AFDN, USH1C, RAB43, PPM1A, MYO18A, NRAS, NSUN2, EIF3G, CCDC22, ARGLU1, DEPDC7, CDKN2AIP, CRKL, NEXN, KNTC1, LTN1, DCTN2, SFXN1, VPS25, TKFC, SRSF5, WDR18, VPS35, APOBEC3B, ARHGAP29,
DTYMK, STX4, RAPGEF4, RCC1, ZNF326, NUMA1, COG4, EIF2S1, FOXK2, EIF5A, APOB, FANCI, MARK4, RFC5, PSMC1, MAX, DDX6, XPOT, CPSF7, TOX4, EXOSC2, CHD7, DGKK, ACSL5, TBC1D4,
FNBP1L, TOM1, ACTB, HNRNPM, RBM15B, METTL13, EEF1G, GABARAPL2, SHOC2, COPS7B, FKBP1A, RPL13A, IPCEF1, PGRMC2, RAD50, CDKN1C, RACK1, ADNP, PUM1, CSNK2A1, MAGEE2, PPP2CB, MTCH2, RAB33B, LDHB,
BYSL, SNCA, ULK3, EIF3D, PRPF3, MYOF, SLC25A33, DEFA1, NOP2, RAB21, PCNA, RASL11A, SRSF10, NIPSNAP2, GSTP1, LAS1L, PPP4C, RANBP1, PSMA3, STAMBPL1, PTPN11, TAB1, AAK1, SRSF1, DDX47,
ESYT2, IPO4, CACYBP, DAZAP1, GOLGB1, RPS7, KRT33A, RNGTT, TOMM70, RPS16, FCSK, CBL, PRKAG1, AP1G1, CDC23, DHX9, ACLY, MAPK3, IDH2, SLC25A12, HLA-DRB3, CAND1, PYCR2, SRSF6, SNRNP200,
MAPKAPK3, SSB, GEMIN6, ACTG2, HDAC1, APBB1IP, PLEKHF2, TXLNA, CDIPT, BCL7C, PRP4K, NEK1, HSPH1, NSMAF, PSMB3, FAM91A1, CCNC, AP3S1, KPNA2, STMN1, MAP1LC3B, NCKAP1, MYH14, COPS4, PES1,
FLII, EXOC7, NDUFS1, SF3B2, CHMP2A, SEPTIN10, ARF3, SEH1L, EXOSC6, KMT2D, PLEKHG3, ABCF1, STX12, GTF2B, KIF11, VAMP3, ZFYVE1, TTC4, SNAP29, FGD4, TRIP12, TPM1, IMPDH2, DSC1, CDC37,
SLC16A1, HLA-B, DYNC1I1, CYFIP1, NQO1, ETFA, PSMC2, LMAN2, CIP2A, CYTH3, CPT1A, HSPD1, LTV1, RAB18, IDH3B, MRPS23, YWHAE, DPF2, STXBP3, HAUS7, RBM4, ECT2, TUBA4A, UBAP2L, ZNF638,
HSP90AB1, RACGAP1, GSTK1, KEAP1, NUDCD3, VAMP8, RPA2, POLR3E, SYNE2, ERLIN1, LRPPRC, MED15, MASTL, PPIH, EIF3K, COPA, RPL24, TARDBP, ARF6, PPT1, POLR1C, HNRNPAB, ATP6V1C2, PCBP1, WDR33,
PRDX6, SRSF4, EMD, CCT5, IK, LGALS3, NF1, MYO1F, TBCD, SMC2, WDR1, SRSF9, NSUN5, SEC31B, TRIM28, CALM1, RHOT1, ACTR1A, VAPA, CSTF3, MAD2L1, TMED10, RBM14, RAB19, HERC2,
LDHA, BICD2, LMNB1, LGALS1, RCC2, RPS26, SNRPF, RAB10, TNPO1, KIF1A, TUBA1B, MARCKSL1, CPSF6, LAP3, SF3A2, RDH11, MYO5C, CHD8, PLS1, SLIT2, IQGAP1, COPS7A, TPR, PPP1R7, CPS1,
POLR1A, DOCK5, LRRK2, EBNA1BP2, RTN4, H1-10, CSNK2A2, TCOF1, TPI1, CHD1L, MAPK14, ADAMTSL4, ANXA4, MOGS, EPN1, CARD10, ARL1, WASL, KYNU, NUP88, GNAI1, HEBP2, HNRNPH3, PLCB3, DYNLT1,
PRPF6, MOSPD2, H2BC11, ARFGEF1, ORC2, TUBA1A, FKBP4, DYNLL1, ILF2, CYTH1, MAP7D1, ERAP1, GNA14, NUP93, COPRS, DYNC1I2, ATIC, RMND1, ADAP1, CYB5R3, XPO6, EPS15, PLRG1, CNPY3, TM9SF4,
TTK, DGAT2L7P, OXSR1, ALDH3A2, ARL6IP1, PRKAA2, SFPQ, CDK3, PSMC6, PAXIP1, FBL, WDR5, ETHE1, HSPA7, BSG, EZR, GABARAP, SUB1, SMARCA2, ATP2B4, CUL9, KRT18, VAC14, ANXA7, RPL10A,
GNB3, CDK4, CEPT1, RPAP3, CYP51A1, PDIA4, HSP90B1, RING1, PSMB6, HLA-DPB1, ACTR2, HNRNPCL1, ATR, ARPC5L, WAPL, RPL31, PRMT5, RIF1, DDX42, DST, ZNF281, STRN4, CSK, ITGA5, PPP5C,
ARRB2, TNPO2, VCP, VPS51, CAD, DDA1, GMDS, CKB, DCAF7, AKAP8L, KTN1, WIZ, CLTC, PARP4, NSDHL, CDC5L, CNOT6, RABL6, RPS25, HLA-DQB2, SNAPC4, STARD10, RAB11FIP5, UCK2, RPL7A,
GPI, SRPRB, RPS18, SEPTIN7, RPP30, MON2, IQCB1, AP2S1, SUPT16H, DDX5, TMEM161A, PGAM1, ZMYM4, GAA, AJUBA, COG1, SIK2, FBXW7, ACTN1, CAMKK2, SNRPD2, ANXA3, EIF3H, FRMPD3, NAPA,
MARK3, HELLS, FUBP3, NCKIPSD, CDK12, PPIL1, GRB2, RBBP4, PNP, UNC45A, KLHDC2, TAF5L, ITSN2, RPS6KA4, COPS5, MISP, RSU1, PSMA7, EXOC1, CSNK1A1, STT3B, ATP6V1G1, PRPS2, RAB5C, SCYL2,
CPSF4, RAB11A, NAA15, TTN, PPM1B, PSME3, SNX4, FER, KIF20B, MYH10, HNRNPF, DOCK8, MTREX, TFIP11, VPS4B, EIF2B5, CSTF1, C11ORF48, PLLP, ACSS2, PSMA1, SUZ12, ANAPC1, SETX, H2BC17,
GLCCI1, UPF2, AGO2, PSMD6, PIGK, CDK19, TFAM, CNDP2, ARF1, MED29, RSL1D1, HIGD1A, SAMHD1, IDS, GTF2I, ETV6, SPRTN, FUBP1, PLEC, BOLA2, ASAH1, DNAJC7, SCAF8, IPO5, NSMCE3,
MAD1L1, SPTLC1, ENO1, AASS, ITGA4, HAX1, FHOD1, ARHGAP1, PSMA5, KATNB1, ERCC6L, MAP2K4, SHROOM3, PSMC4, HSPE1, CDH1, AP3D1, MLKL, ACOX1, PSEN2, LDHAL6A, GNB4, CHTOP, MVP, CERS1,
EHD4, NAT10, GPA33, MX1, AXIN1, CDK9, TCP1, H3-4, DDX41, FKBP5, SEC23A, AHSA1, RNH1, ACTC1, DOCK1, MORF4L1, CDK17, PHF5A, LAMP1, AMBRA1, HLA-DRB1, RPS8, AGFG1, DDOST, TMEM160,
STAG2, KRT36, GATAD2A, RPN2, ATP5PB, RPN1, PTP4A1, SF1, MAP2K3, BLM, MAPK8IP3, SRSF3, AIFM1, BIN1, PTPN1, MROH1, FBXW8, PDCD6IP, SNX2, KLC4, ZRANB2, TUBB4B, LIN7C, INTS8, USO1,
ELF2, CTNNA1, UBC, KRT13, SEC23B, SNX5, EEFSEC, ARRB1, HASPIN, PRMT1, SLC25A24, PRKCSH, TNFAIP2, CACNA1C, NDUFA8, PTPN23, PPIB, AURKB, PRICKLE3, CCNO, PSMA2, OSBP, BLOC1S6, PEX5, TPD52L2,
RPL30, VTA1, ZYX, RPL37A, RALA, ARL8A, RAP1GDS1, PAFAH1B3, ZFPL1, RAB17, XPO4, SNRPA1, SNW1, RAE1, ARHGEF1, PRKDC, ARHGAP8, XPO5, EPS8, PKN2, PAFAH1B1, KIF2C, HADHA, FERMT2, PEX14,
SPRR2B, FLG, CAPNS1, PLOD3, KHSRP, HK2, ACSM3, SND1, SDF4, ANAPC7, RBMXL2, MAP1B, HSPA12A, RCOR1, TRRAP, GALK1, MED14, YWHAG, TPM2, SNRPE, TYMS, MYO9B, UBE2N, ITCH, ZMYM2,
ASAP1, DYNC1LI2, HSD17B12, RPL35A, GNB2, AARS1, GSK3B, HLTF, CEP170, ADAM10, KIFC1, P4HA1, NUDT1, UHRF1, RAB15, S100A9, AHNAK, PIM1, HNRNPH1, GRWD1, PKN1, TAGLN2, NFIC, RPS17, WRN,
MIF, GNAS, KRT73, YTHDC2, GLRX3, AP2A1, WDR11, BET1, STK38, RIOK1, RIGI, PRPF4, AGPS, PARVB, COASY, RAP2C, GPHN, CBX3, PKLR, SNRNP40, TNFAIP8, TUBG2, RALY, MACROD1, SAFB2,
CDC20, PTK2, RAI14, PGAM5, ARHGEF10L, LGR5, FLNB, CD9, DYNC2I2, PI4KA, ANAPC4, RHOT2, CPAP, MTA3, GEMIN2, EPB41L2, PHGDH, ATM, NQO2, HSPA1L, SERPINB6, ZC3H4, RPS6, RAF1, LRRFIP1,
SUCLA2, CDK2, AP1M2, DAGLB, PSMD11, TOP1, SHMT1, FERMT3, PSMD4, WASHC2A, TP53I3, AKT1, CLP1, ELAVL1, CCT6A, CDK11B, TENT5A, KRT2, MYH9, APMAP, ECPAS, PIP4K2C, TYMP, CREB3L2, VAV2,
RINT1, SMARCD1, CHUK, SAG, TARS1, UCHL5, MOB4, SCARB2, ATAD3B, FNTB, RAB23, PLEKHH1, DHCR7, RAB6A, RAB1A, AP1B1, MYC, PGM2, CCNB2, UBA1, NCOR2, FOXK1, EXOC5, PHB1, U2AF2,
COXFA4, SUGT1, PEX10, TMPO, AFG3L2, CASP3, U2AF1, PICALM, SSRP1, PPP1R12A, RAB13, CLPTM1, PTGES2, SKP1, CLINT1, DMAP1, CCDC50, PYCR1, DLST, TFG, S100A8, BEND5, SSBP1, RTN3, SCRIB,
OAT, HSPG2, CTNNB1, BCCIP, AMPD1, DDX39A, HDAC6, STXBP5, UBE2S, DIAPH1, ACTG1, USP24, LEO1, TJP1, PABPC3, APOE, MAP1LC3A, TSPAN8, CCT3, TIMM50, GDI1, HNRNPA0, RAB4A, UCHL3, ZNF121,
NEDD4, SPECC1, GTF3C3, PDIA3, HOOK1, XPO1, DOCK2, TNIK, MRPS22, NUP188, RHEB, SNRPC, KHDRBS1, MACROH2A1, PDS5B, COPS6, PFKM, APRT, STX18, PSMB1, DHRS7B, TUBB4A, EP400, LYPLA2, NUP107,
RAB14, ACAP2, SLC3A2, RIMS1, TANK, MZT2B, IPO8, SAR1A, ELL3, RAB5A, SMARCE1, ARL2, ATP6V0D1, PSTPIP2, NFKB2, KRT8, RBBP7, KRT27, TUBB2B, TM9SF1, CTSD, MED8, ATG5, SRP68, OLA1,
VPS45, ITGA6, VTI1A, PDPK1, SRP19, SNX14, ATP6V1E1, ATG3, CSNK2B, SCFD2, MYL6, G3BP1, KRT5, LTF, AFG2B, AIMP1, CUL2, EDC4, RPL6, HMGB2, CLASP1, PLIN3, SNRPA, MAP3K11, GCDH,
EIF4A1, ERCC1, ADD3, LRP10, ANP32A, RNF2, ACTR3, LETM1, DNM3, TLN2, HYOU1, ZWILCH, TRAP1, PIK3R4, HLA-DRB5, PRKCI, ACAA1, PURA, SMC3, GAK, STXBP2, NUDC, TAF12, MAP7, BCLAF1,
PLEKHA7, LSM3, ATP1A1, APEX1, DHX16, PDS5A, RYK, AIMP2, LRRK1, FOLR1, ACAT1, RPL19, YAE1, NAA10, LCP2, DDX46, PRPF19, PSMB5, ARPC3, ELMO3, PTER, HEBP1, TUBA3C, SAP30BP, CTNND1,
KPNA3, ANKRD13A, MARK2, SMAD2, MYLK2, TUBB, FLNC, TMOD3, SNPH, SGTA, NOMO1, AIDA, BRCA1, CAPRIN1, SREK1, PDCD4, USP8, TULP3, UBE2Q1, EEF2, PTBP1, DCTN1, RBM45, BCAS2, GSK3A,
PRKAR2A, NACC1, VPS26A, GOLPH3, DGKE, SART1, ERH, VPS4A, ACOT8, DNAJB6, GGH, EIF3I, SART3, RAB2A, CHCHD2, MARS1, COMT, SEPTIN9, ZC3HC1, GEMIN4, CCDC117, MTPAP, TLN1, KLC1, TOP2A,
CHEK1, INTS13, STRAP, UBN1, RBX1, SCAMP1, AIP, LAMB2, DCAF1, PEX13, EIF3C, ALDH18A1, WDR48, CS, RAP1A, MCCC1, HTT, IFFO2, HNRNPC, PTK2B, ESPL1, CADPS2, PARP1, ATP6V1C1, DUSP23,
CIZ1, H1-5, SLIRP, CHTF18, SDHA, EXOC6, DYNLL2, DSP, TUBGCP3, EPCAM, VPS36, COMMD3, EIF4A3, NCOR1, CAPG, HNRNPDL, TRAPPC3, TUBB2A, RPS19, COPS2, TMEM33, KYAT3, UBE2L3, HNRNPU, FLOT1,
HUWE1, WRNIP1, VIPAS39, AGR2, SPRR2E, EIF4B, SNRNP70, CHD4, MAGED1, CUL4A, SRPK1, STRN, GPRC5A, POTEKP, YEATS4, EIF2B4, AFG2A, EPPK1, ABCB7, CNOT1, DENND3, EIF2B2, ANKRD17, IDH1, SUMO3,
EPB41, CLTA, RPTN, PSEN1, ANP32B, TRMT1L, YBX3, IDE, NADSYN1, EPS8L3, MTA2, FAF1, CASP10, OTUB1, RPL35, HAT1, LMNA, FAR1, KRT6A, B3GAT3, PSMB2, RPL21, SPIN1, SEC31A, HMGB1,
G3BP2, KIDINS220, PLEKHA2, TAOK1, RAC1, TUBGCP4, ARAP1, TMED9, CLNS1A, RPS12, KRAS, MAP2K7, SMN2, PCF11, CHCHD3, COL8A1, EIF3F, ROCK2, SUCLG1, YTHDF2, DHRS4, TRAFD1, PIP, SLC25A11, MCM5,
MAPK7, IKBKE, DTD1, MYO6, SENP3, ATP6V1A, GULP1, IPO9, ZBTB7C, TTLL12, TRAPPC4, PAK1, OSBPL8, CASK, ZNF207, EIF6, SARNP, ST13P4, PRPF38B, SMCHD1, RNF130, ACO2, BID, COPB2, MMS19,
IGF2R, S100A7, HEXIM1, TAP1, SLC2A1, RANBP9, YWHAH, EXOC8, C11orf58, MORC3, NDUFS2, BUB1, USP19, TGM3, CNOT3, CTSH, UBA52, TIAL1, BLVRB, RPA1, AQR, SCFD1, ARPC4, PRKAB1, SUMO1,
SYK, BRD2, SIRT1, HSP90AB2P, EIF4E, RRBP1, ATP2A2, RCOR3, GNAI2, U2SURP, KRT14, SRI, CCAR1, SURF4, CMYA5, KRT24, PPFIA1, DCPH1, ATAD3A, MTAP, LARS1, CA2, NUCLEOLIN, MAP2K2, MARK1,
RPS27, CPNE1, ARG1, HLA-H, XPO7, CCT7, HNRNPR, KRT76, CCND1, TBK1, ZMYM3, TMX1, LENG9, SEC22B, CISD2, GBF1, THOC1, TRAF6, TAB2, STAT1, ATG4A, RFC3, TAF15, SWAP70, TOR1A,
PPID, RAB35, PFKP, PSMD1, PRKCD, CAMK2D, DNAJC10, ARL8B, XRCC5, SNRPB, PPM1D, NUAK1, RAD18, CDC42BPB, PWP1, RPS14, SIN3A, RPS13, ERGIC3, CAT, CLIC1, THRAP3, FYB1, LBR, ABR,
ABCF3, ARFGEF2, HM13, HGS, INTS3, SNRPG, GP1BB, SSR4, BCR, GTF3C4, KRT80, NUP214, DDX1, PTBP3, SRRT, SLC25A6, SRRM1, TRPV4, BRD4, SF3B4, RPSA, DIDO1, UBL5, ANXA6, CAPN1,
CKS1B, ARFIP1, BAG6, CHMP1B, ANXA8L1, TRIM21, PABPC4, SCP2, PABPC1, KIF2A, NIP7, GOSR1, TXN, EGFR, GAB2, LRRC40, ATP5F1C, PTPN9, GIGYF2, WASF2, RPL23A, HLA-DRB4, CSTB, SCO2, ABCB10,
BTK, TFRC, MET, STAB1, FUS, RPS4X, WNK1, TUBGCP2, IPO7, GPAT4, NOLC1, EIF2S3, RABL3, MSH6, KNSTRN, RPL17, SRP14, SPRR2A, GOPC, RPL14, HMGA1, MAP4, GARS1, ACP1, DPY19L1,
SMARCAD1, KRT9, RPS9, SMARCA5, LARP4B, RPLP2, SMAD4, JAK1, UNG, BABAM2, SHMT2, HMMR, PFN1, ENAH, BUB3, NOP58, CTTN, PABPN1, SPART, PPL, CORO1C, RPL32, MED4, PRKAG2, TRUB1,
VCL, TJP2, NDEL1, KRT78, YY1, CHMP1A, LMO7, NHERF1, IGHG1, INTS1, GPN1, MSI2, PPA1, H1-1, NIPSNAP1, RPS15A, HNRNPL, TUBA3E, SRM, SYNE1, PCNT, MYL12B, SACK1D, PHLDA3, DARS1,
PIGR, ESD, HSPB1, ATP6V1H, SCCPDH, AGRN, GLO1, RPL23, GOT1, HLA-DQA2, RPL28, POLR3D, LDLRAP1, RFX1, RABEP1, TMED2, EHMT1, DSTN, SMARCB1, VPS28, PPP1R9B, MED24, CCT4, ABCE1, CLTB,
UBD, FLG2, HSPA8, DYNC2H1, PSMC5, STK3, ANPEP, SERPINB5, STRBP, DPY19L3, DDR1, SPIN3, SF3A3, PDCD10, RFC4, COPG1, COG3, EIF2B1, HNRNPK, SFT2D3, TPM3, TPX2, HRNR, PDHB, FSCN1,
GSDME, MLH1, HNRNPA2B1, SMC4, LASP1, DNAAF5, CKAP5, TP53BP1, RAN, GATAD2B, KPNB1, FIG4, ACADVL, XPNPEP3, CANX, LRWD1, GPS1, BRIX1, AGK, EEF1D, ERLIN2, RPL18A, TTC9C, MED23, PFDN2,
RAB3GAP1, MTDH, KLC2, HIC2, ASPSCR1, CCT2, HECTD1, STK10, RPL36, MOB1A, YME1L1, ATP5F1A, PBRM1, AKAP8, DNM2, GFAP, CAPZB, DOK1, RBMX, MCCC2, SPTAN1, CARM1, NRG1, GMPS, POTEE,
ACSL3, SERPINB1, TUBB3, GSN, PUF60, UBXN1, STX16, DCAF11, FIS1, DHX30, H2BC21, CNN2, NONO, GDPD1, DECR1, IGF2BP2, VPS16, CNOT12, LGALS3BP, NDC80, WDR26, SARS1, TUBGCP6, SRPX, MZT2A,
CBS, MCM7, RBBP5, TXLNG, FAF2, EIF4A2, RPLP0, SEPTIN8, DYNC1LI1, PEX3, ACAD9, KANK1, COG6, CHMP5, KRT10, EEF1B2, LAMA3, TSG101, PPP2R1A, THAP1, SERBP1, VPS33A, HBE1, PPP1CC, UPF1,
RPL10, LONP1, CUL1, STOM, CCNB1, GOSR2, ACBD5, UTP18, PPP6C, DGKZ, RBM17, ASS1, VIM, GOLGA7, STX17, MED25, SH3GL2, NUDT4, RPL4, CDKN1B, SAFB, STRIP1, NCAPG, ANXA5, EEF1A2,
GOLGA2, EIF2D, NCOA5, PRKACA, CHERP, NUP205, MAP1A, USP48, TSC22D1, RRAS, URI1, RPS20, HSP90AA1, GANAB, CTTNBP2NL, MCM3, MED13L, IQSEC1, H2BC7, ZNFX1, GNB1L, UBE3C, GCN1, DDX19A, FDFT1,
ATP5F1B, CKAP4, IKBKG, ANXA1, SNX12, CENPV, DUSP3, EIF2B3, SNUPN, RPS5, KIFBP, KCNH2, HSPA4L, KPNA4, SRSF7, SRRM2, MAGED2, SPAG5, ARF5, COPZ1, IRS4, MED9, TRA2A, VAPB, ZC3H15,
PIGS, RBM3, AGO3, PEX19, SNAP23, SDC3, NBN, TUBGCP5, RASSF5, PTPRA, MYO1B, URGCP, GNL3, PCMT1, KCNAB1, UBE2M, ACACA, BZW1, SPTLC2, AZI2, PDIA6, INPP4B, RFX5, TRIM24, STEAP3,
PSMB4, API5, TMEM109, CDK7, COPS8, RBM22, MDN1, MOV10, EIF2AK4, NUF2, MELK, MAPK8, HLA-C, PTPN14, PLEKHA5, RANBP2, ITGB4, SGK3, CYP2C8, TRIP13, CDK11A, ANXA11, USP9Y, STK24, IFRD1,
ACTL6A, EIF5B, SVIL, RPL26, SEPTIN2, COPS3, KLHL12, SCAMP2, MTOR, RPL8, UBL4A, SPTBN2, DDX18, HCFC1, CD46, FASN, MED12, MAPKAP1, DYNLT3, RNF17, KDM1A, STX3, MED12L, KRT17, MYO1C,
MYL6B, ECSIT, RPL38, KPNA1, DHX8, CALCOCO2, SPEN, GNA11, PDZD8, POLR2A, RPS6KA1, STUB1, PPP2R2D, VASP, EIF4G1, ARHGDIB, ZCCHC8, PFKFB3, NME2, PLK1, MCM4, PPIA, GLUD1, MTHFD1L, ERGIC1,
TBC1D15, RAB5B, NME1, REPS1, MRPS34, PNN, KRT7, EIF2S2, PTGES3, SEC24C, SLC7A5, EPHX1, MCM2, TRIM41, G6PD, PKM, TRIM25, ILKAP, ANKRD11, NCAPH, RUVBL1, GYS1, HLA-DQB1, MED26, MED20,
PPP4R3A, PSMA4, SHC1, DCTN3, PDLIM7, ATP6V0C, ARHGAP21, H4C6, NUDT21, DNMT1, ABRAXAS2, TRPS1, GLMN, DDB1, SUPV3L1, MRPL19, ETF1, GEMIN5, NR2F2, STON2, SAR1B, GTPBP4, KIF5B, PRKAA1, SLC25A3,
EIF3A, SACK1H, CDK13, TTC27, MED27, ILF3, ATXN2L, EIF4H, LYPLA1, NUP153, PAICS, PLA2G4B, NEK9, PPP1CB, POGZ, MCM6, STK33, VPS29, SETD3, UNC93B1, CNOT10, SNU13, NFKB1, LPCAT1, ATP5PO,
ANXA2, ARR3, DDX23, PRPF39, TUBA1C, ATP6V1D, RRP1, SRP54, BLOC1S5, DDX21, MSN, DDX52, NR2F6, KRT75, CLTCL1, EIF3B, MRTO4, ARHGAP35, SET, CD2AP, SF3A1, COPB1, RBM12B, TNK2, MAP1S,
DNAJA2, MPO, ARB2A, RPL5, GTPBP1, HEATR1, NDUFS3, PSMD3, PLEK2, INTS12, SKP2, SSUH2, PELO, DNAJA3, RSF1, HNRNPD, ATRX, DKC1, MED16, MYH11, SYMPK, QKI, DSG1, MRPS14, CKS2,
NR2C2, GAPDH, F8, SUMO2, ACOT11, CHMP4B, DDX17, POLR1B, PHB2, RRAS2, HSD17B4, ARHGEF6, HIP1, SPR, NOP10, ZW10, SELENBP1, FBXO38, CALD1, CES2, COMMD5, SQSTM1, EIF3E, CEP97, EFHD2,
KRT19, CSTA, DPM1, TRIM29, KIF24, NUP50, SMARCC1, EEF1A1, PUS1, CDK5, ESYT1, HSPA6, RCBTB1, LUC7L2, AUP1, SKAP2, PRUNE2, SDCBP, NUP37, PSMA6, PKP3, CAB39, PTBP2, SNRPD1, SNX13,
YBX1, CNOT9, VAT1, TNK1, NAA38, RBM15, RNF32-DT, CCDC47, OPA1, ELMO1, IDH3A, SNX3, SHB, SACM1L, SQOR, AGO1, CCNA2, MORF4L2, PRDX2, DCD, NCLN, USP39, AP2M1, SMC1A, NACA,
MYL4, CDC16, XRN2, COPE, RPL27, ANAPC2, MYBBP1A, ARCN1, AGGF1, ALDOC, HADHB, DYNC2I1, MLEC, RAVER1, TIMM44, ATAD1, GTF3C2, MVB12A, SEC24B, TANC2, CWC15, CCNT1, POLR1F, SNRPB2, DRG1,
FERMT1, PRKCA, AP2B1, PPP2R2A, ZNF609, VAMP7, HSPA4, DNAJA1, P4HB, YLPM1, KRT4, NELFCD, HLA-DRA, DNMBP, HBZ, KRT6B, TP53BP2, PMVK, RPL12, ABCD3, RTCB, KRT71, H1-4, HTATSF1, UBR4,
RPL18, PPP1CA, IDH3G, VRK1, TPD52, PLAA, CTPS1, BZW2, VPS18, MACF1, STAM, DCAF8, MED13, ATP5ME, CYTH2, IQGAP2, HBA2, EWSR1, WDR36, RPLP1, H2BC13, TPT1, PDHA1, MYO1E, TTC39B,
SLC25A5, HSPA9, FAM120A, USE1, ITGB1, FBXO30, CLCC1, INPPL1, GTF3C1, RPL15, RAP1B, LYZ, CSE1L, UBB, EXOC4, EEA1, DHX15, LRCH4, NAPG, PIK3R2, IMMT, GPS2, PSMD12, MRE11, RAD23B,
USP9X, AHCY, SGPL1, RAD21, PEX1, LMBR1, SRP72, SEL1L, NPEPPS, UBASH3B, POLE, NIF3L1, HBG1, YWHAZ, HBS1L, PFKFB2, QARS, APC, CSNK1A1L, PAK4, FANCD2, TUBB8, THOC6, RPL3, RPS6KB2,
RPS3, ALB, ACTBL2, KRT1, MRPL43, CHP1, UBE2O, CPSF3, DIMT1, TWF1, UBQLN1, ATP6V1B2, VDAC1, RPL22, MSH3, XRCC6, PEX2, VSNL1, BCAP29, STAT5B, CHD3, PCBP2, ACSL1, STOML2, GEMIN7,
C1QBP, HDAC2, STRN3, HNRNPUL2, RDH13, PIKFYVE, ANXA9, HLA-A, AP3B1, DNAJB12, DDX39B, RPL27A, GRIPAP1, SEPTIN14, STIP1, THOC2, ACTN4, PHLDB1, MED17, SPECC1L, OSBPL10, RAB11B, TKT, SF3B1, KANK2,
ZNF16, NTPCR, TACC3, BTAF1, AKT1S1, FBXO22, CFL1, PLA2G4A, HSDL2, MYO9A, SMARCC2, SEPTIN11, ORC3, POLD1, SNX1, PEF1, VARS1, CAVIN1, HSPA5, PCK2, NAP1L1, RPS6KA3, SLC25A13, GOLIM4, HDLBP,
PTOV1, RPS21, B3GNT1, IPO13, BUB1B, EIF3L, TMEM11, PLOD1, LRRC1, CUL3, GLYR1, RPS10, CLPB, ILK, DIAPH3, STAU1, NDUFA2, VCAM1, PSMD9, MATR3, MBNL1, LARP1, PELP1, ATG7, POLR2B,
STX5, PSME4, BPNT1, UGDH, KTI12, RPS28, CLPX, PDXK, DDX19B, PPP2R1B, LIMS1, SRSF11, ABAT, RXRB, GNAI3, ZWINT, EHD1, PSMD13, MSH2, ACSL4, EFTUD2, SPINDOC, DHRS7, CDC73, DAP3,
RANBP17, IRAK1, CDC25C, BABAM1, BRD7, RNPS1, PRDX1, LIMA1, BAZ1A, SFI1, EXOC3, GART, PGRMC1, NIPBL, HBG2, EPRS1, NRBP1, PRPF40A, ITPK1, SNAPIN, CIRBP, CHLSN, FLNA, ATP1B3, GDI2,
ALDH1B1, WWP1, AAR2, RPS6KA5, ATG4B, NOP56, ARF4, TNRC6B, TIA1, METTL21C, YWHAB, MYO15B, EXOC2, YWHAQ, RAB9A, ANXA8, SEC61A1, ACTA2, HACL2, GSPT1, KRT16, RFC2, RARS1, FIP1L1, NDUFA5,
PRKAB2, RANGAP1, MRPS11, SEC61B, PEX16, RPS6KA6, MAPRE1, ADRM1, ACIN1, PRPF8, ARID1A, RPS29, PYGB, MEMO1, FAR2, H2AC21, RHOA, RPS2, POFUT2, SLC30A9, NKTR, KANSL1, DBN1, CNP, BMI1,
TBKBP1, RAB8A, COPG2, HNRNPUL1, CAPZA1, KLB, BAG2, NUP133, NEDD4L, RAC2, IGF2BP1, YES1, NPM1, CCN1, RPS23, LRRC47, PLCD3, RDX, TLK1, SNF8, EML3, EIF4G2, DDX20, TCERG1, PGK1,
ARHGEF2, TOR1AIP1, RPL7, DGKQ, SNRPD3, NLRX1, SYNCRIP, PARVA, BAZ1B, TUBA8, CAMK1D, IARS1, CCT8, DLAT, HIRA, MYO7B, FN1, ERAL1, PSMC3, TLK2, IQGAP3, RBM39, NSF, UBQLN2, HP1BP3,
AURKA, EPS8L2, TMOD2, MBD3, PITPNB, USP10, SLC25A1, H1-2, ATP5MF, KIF4A, SIRT7, HNRNPA1, DOCK6, PDCD6, TUBG1
